microRNA: hsa-miR-136-5p
Species: Homo sapiens
Database: DIANA-TarBase v9

Targets supported by HITS-CLIP (311):
ABCD3, ACTR10, ADAMTS9, ADCYAP1R1, ADD2, AFF2, AFTPH, AK5, AKIRIN1, ALDH5A1, ALDH9A1, ANK2, ANKHD1, ANKHD1-EIF4EBP3, ANKRD11, ANLN, ARF6, ARFIP1, ARHGAP12, ARHGAP21, ARID4B, ARPC2, ASXL1, ATP6V1G2-DDX39B, ATRX,
ATXN1L, ATXN2L, AXL, BAZ2B, BBS2, BBS4, BNIP3L, CALM2, CAMK2A, CARMIL1, CBX5, CCDC6, CCT5, CD36, CDKN3, CHD3, CHD5, CHD9, CKMT2, CLSTN1, CLTC, CMAS, CNTN1, CNTNAP4, COG4,
COL12A1, CPEB2, CPS1, CSE1L, CSNK1E, CTDNEP1, CTNND1, CUL4A, DACH2, DCLK1, DDR2, DDX39B, DDX6, DGKH, DOCK4, DOP1A, DSEL, DUSP6, DYNC1H1, E2F3, EDC3, EFCAB7, EFTUD2, EGFR, EHMT1,
EIF2S2, EIF5B, ELF2, EML2, ENSG00000262302, ENSG00000272442, ENSG00000287694, EPHA4, EXOC5, FAM135A, FAM171B, FARP1, FBN1, FGF14, FMN1, FMR1, FN1, FNBP1L, FNDC3B, FNIP1, FOXJ3, GABARAPL2, GALNT1, GALNT18, GALNT2,
GBA1, GCLM, GLB1, GLS, GOLGA2, GPT2, GRIA4, GSPT1, GTF2I, HCFC2, HELZ, HSF2, HSPA12A, HUWE1, ICA1, ILF2, INPP4A, IPO8, IREB2, JADE3, JAK2, JAKMIP2, JAZF1, KCNG3, KCNK1,
KIDINS220, KIF11, KIF1A, KIF1B, KIF5C, KLF4, KMT2A, KMT5B, KPNA3, LARP1, LIN54, LMBRD2, LRP2, LRPPRC, LRRC4C, MACF1, MAP2, MAP2K4, MAP3K1, MAP3K7, MAP3K8, MAP4K4, MAST1, MAT2B, MAVS,
MCTS1, MEF2A, METAP2, METTL3, MON2, MRPL3, MSH3, MSRA, NAV2, NCALD, NCAM1, NCOA2, NFAT5, NME7, NPY5R, NR2C2, NR4A2, NRIP1, NRP2, NUDCD2, ODC1, OSBPL11, OSBPL1A, OSBPL8, OTUD3,
OXR1, OXSR1, PABPC1, PAFAH1B1, PCDH17, PCDH18, PCDH7, PDE1A, PDE4B, PDHA1, PDS5A, PELI3, PFKP, PGM3, PHIP, PIK3R1, PIP4K2A, PITPNB, PNISR, PNRC1, PNRC2, POLB, POSTN, PPM1E, PPM1H,
PPP1CC, PPP3CB, PRKACA, PRKCA, PRKD3, PRKDC, PRRC2A, PRSS23, PSEN1, PSMA4, PSMA5, PSMD12, PTGES3, PTP4A2, PTPN13, PTPRD, PTPRG, RAB3GAP2, RALGPS2, RANBP9, RAPGEF2, RASAL2, RASSF8, RBM12, RCAN2,
RELA, RELCH, RLF, RNPEPL1, RSF1, RUFY1, RYR2, SATB2, SCAF11, SCN8A, SCPEP1, SEC22C, SEC23IP, SENP6, SERGEF, SF3B1, SGIP1, SGMS1, SH3BP4, SH3PXD2A, SLC12A2, SMC1A, SMG1, SPAG9, SPOCK1,
SRPRB, ST8SIA2, STK4, STRN3, STXBP1, SUGT1, SYNGAP1, SYT4, TANC2, TAOK3, TAX1BP1, TCERG1, THBS1, TIPARP, TM4SF1, TMA16, TMEM151B, TMEM185B, TMEM35A, TMEM87A, TMOD1, TMOD2, TMX2-CTNND1, TNR, TRERF1,
TRIM9, TRIO, TSLIG3B, TTN, TUFM, UBAP2L, UBE2G1, UBE2K, UBE3A, UGDH, URB1, USP45, VIP, VMP1, VWA5A, VWA8, VWF, WAPL, WDR59, WNK1, XPR1, XRCC5, XRN2, YAF2, YAP1,
YKT6, YTHDF3, YWHAG, ZBTB11, ZBTB20, ZBTB5, ZDHHC13, ZKSCAN1, ZNF281, ZNF385B, ZNF581
